Organism: Macaca mulatta
Source: Gene Ontology annotations
Aspect: biological process
Evidence codes: IEA electronic annotation

Genes annotated directly (3):
- RRM1 (ribonucleotide reductase catalytic subunit M1): involved in, IEA
- RRM2 (ribonucleotide reductase regulatory subunit M2): involved in, IEA
- RRM2B (ribonucleotide reductase regulatory TP53 inducible subunit M2B): involved in, IEA

Further genes annotated to more specific terms (59):
- PFKP (phosphofructokinase, platelet)
- ENTPD7 (ectonucleoside triphosphate diphosphohydrolase 7)
- LOC694593 (enolase 1-like)
- CMPK1 (cytidine/uridine monophosphate kinase 1)
- ENTPD4 (ectonucleoside triphosphate diphosphohydrolase 4)
- A0A5F8A4Z4
- BPGM (bisphosphoglycerate mutase)
- ENO3 (enolase 3)
- PFKL (phosphofructokinase, liver type)
- NUDT18 (nudix hydrolase 18)
- AK2 (adenylate kinase 2)
- GCK (glucokinase)
- PGK2 (phosphoglycerate kinase 2)
- GUK1 (guanylate kinase 1)
- AMPD3 (adenosine monophosphate deaminase 3)
- A0A1D5R147
- AK4 (adenylate kinase 4)
- UCP2 (uncoupling protein 2)
- LOC710798 (pyruvate kinase PKM)
- PKLR (pyruvate kinase L/R)
- GPI (glucose-6-phosphate isomerase)
- ALDOB (aldolase, fructose-bisphosphate B)
- CASK (calcium/calmodulin dependent serine protein kinase)
- TPI1 (triosephosphate isomerase 1)
- HKDC1 (hexokinase domain containing 1)
- ENO1 (enolase 1)
- ENO4 (enolase 4)
- AK9 (adenylate kinase 9)
- AK3 (adenylate kinase 3)
- PFKFB2 (6-phosphofructo-2-kinase/fructose-2,6-biphosphatase 2)
- AK1 (adenylate kinase 1)
- ENTPD8 (ectonucleoside triphosphate diphosphohydrolase 8)
- HP (haptoglobin)
- GAPDH (glyceraldehyde-3-phosphate dehydrogenase)
- HK1 (hexokinase 1)
- NUDT5 (nudix hydrolase 5)
- CAD (carbamoyl-phosphate synthetase 2, aspartate transcarbamylase, and dihydroorotase)
- PARP6 (poly(ADP-ribose) polymerase family member 6)
- LOC696959 (phosphoglycerate mutase 1)
- HK3 (hexokinase 3)
- ALDOC (aldolase, fructose-bisphosphate C)
- PGAM1 (phosphoglycerate mutase 1)
- LOC704249 (phosphoglycerate kinase 1 pseudogene)
- pgi
- ENTPD3 (ectonucleoside triphosphate diphosphohydrolase 3)
- GAPDHS (glyceraldehyde-3-phosphate dehydrogenase, spermatogenic)
- PKM (pyruvate kinase M1/2)
- LOC714548 (phosphoglycerate mutase 1-like)
- PFKM (phosphofructokinase, muscle)
- ENTPD5 (ectonucleoside triphosphate diphosphohydrolase 5)
- ADPGK (ADP dependent glucokinase)
- HK2 (hexokinase 2)
- PGK1 (phosphoglycerate kinase 1)
- NT5E (5'-nucleotidase ecto)
- ALDOA (aldolase, fructose-bisphosphate A)
- MPP1 (MAGUK p55 scaffold protein 1)
- ENO2 (enolase 2)
- UMPS (uridine monophosphate synthetase)
- PGAM2 (phosphoglycerate mutase 2)

GO term: ribonucleoside diphosphate metabolic process
The chemical reactions and pathways involving a ribonucleoside diphosphate, a compound consisting of a nucleobase linked to a ribose sugar esterified with diphosphate on the sugar.
Identifier: GO:0009185
Synonyms: ribonucleoside diphosphate metabolism
Parent terms: is a nucleoside diphosphate metabolic process
Child terms with annotated genes: purine ribonucleoside diphosphate metabolic process (49); ribonucleoside diphosphate biosynthetic process (11); ribonucleoside diphosphate catabolic process (46); pyrimidine ribonucleoside diphosphate metabolic process (8)
